hypotension
Homo sapiens, Harmonizome dataset HPO Gene-Disease Associations

Blood pressure that is abnormally low. (Experimental Factor Ontology, EFO_0005251)

Link: http://compbio.charite.de/hpoweb/showterm?id=HP:0002615
Set type: phenotype
Association: gene-phenotype associations by mapping disease genes to disease phenotypes
Measurement: association by data aggregation

Genes (34):
AGT, DBH, FMR1, SERPINA6, ELP1, LMNB1, CYP11B2, AGTR1, MUC1, RYR1, CLCNKB, DDC, KCNJ1, HEXB, TTR, AAAS, SCNN1A, ATP7A, CAV1, VHL, NTRK1, GMPPA, SCNN1B, SCNN1G, GNA11,
FTL, SLC25A20, REN, DCTN1, ACE, SLC12A1, CASR, SNCA, NR3C2
